BAK complex
Sus scrofa, Gene Ontology annotations

An oligomeric protein complex consisting of BAK, a member of the Bcl-2 family of anti- and proapoptotic regulators.

Identifier: GO:0097145
Parent terms: is a Bcl-2 family protein complex
Aspect: cellular component
Evidence codes: IEA electronic annotation

Genes annotated directly (2):
- BAK1 (BCL2 antagonist/killer 1): part of, IEA
- BAX (BCL2 associated X, apoptosis regulator): part of, IEA
